Organism: Mus musculus
Source: Rat Genome Database disease ontology annotations
Evidence codes: IMP mutant phenotype; ISO sequence orthology

Genes annotated directly (4):
- Cxcl15 (C-X-C motif chemokine ligand 15): ISO PMID:18243333
- Ido1 (indoleamine 2,3-dioxygenase 1): IMP PMID:23853597
- Ltf (lactotransferrin): ISO from CTD PMID:16640825
- Mbl2 (mannose-binding lectin (protein C) 2): ISO PMID:17470593

Disease: vulvovaginal candidiasis
A candidiasis that involves fungal infection of the vaginal mucous membranes in women caused by Candida albicans. The symptoms include intense vulval pruritus, burning, erythema and dyspareunia associated with a creamy white, curd-like discharge.
Identifier: DOID:2272
Synonyms: candidal cervix; candidal vulvovaginitis; candidiasis of vulva and vagina; monilial vaginitis; monilial vulvovaginitis; vulvovaginal candidiases
Parent terms: is a candidiasis; is a vulvovaginitis
